# Intercrural pterygium

Organism: Homo sapiens
Source: Human Phenotype Ontology gene annotations

A pterygium (or pterygia) in the intercrural (groin) region.

Genes with this phenotype in their diseases (2):
- CHRNG (cholinergic receptor nicotinic gamma subunit): autosomal recessive multiple pterygium syndrome (OMIM:265000)
- IRF6 (interferon regulatory factor 6): autosomal dominant popliteal pterygium syndrome (OMIM:119500)

Identifier: HP:0009757
Parent terms: is a Pterygium
